Organism: Mus musculus
Source: miEAA, GO Annotations indirect mature

microRNAs (43):
mmu-miR-1195, mmu-miR-29a-3p, mmu-miR-377-3p, mmu-miR-199a-5p, mmu-miR-3085-3p, mmu-miR-582-5p, mmu-miR-139-5p, mmu-miR-301b-3p, mmu-miR-3087-3p, mmu-miR-26a-5p, mmu-miR-149-5p, mmu-miR-3470a, mmu-miR-3064-5p, mmu-miR-29c-3p, mmu-miR-129-5p, mmu-miR-297a-5p, mmu-miR-758-3p, mmu-miR-451a, mmu-miR-5107-5p, mmu-let-7b-5p, mmu-miR-30e-5p, mmu-miR-3089-5p, mmu-miR-425-5p, mmu-miR-324-3p, mmu-miR-9-5p,
mmu-miR-3474, mmu-miR-29b-3p, mmu-miR-665-3p, mmu-miR-19b-3p, mmu-miR-375-3p, mmu-miR-17-5p, mmu-miR-706, mmu-miR-5135, mmu-miR-1b-5p, mmu-miR-15a-5p, mmu-miR-466f-3p, mmu-miR-1306-5p, mmu-miR-24-3p, mmu-miR-1903, mmu-miR-466o-3p, mmu-miR-509-5p, mmu-miR-466m-3p, mmu-miR-155-5p

microRNA set: cellular lipid metabolic process (GO:0044255)
